# histamine secretion

Organism: Homo sapiens
Source: miEAA, miRPathDB GO Biological process mature

microRNAs (3):
hsa-miR-125a-5p, hsa-miR-6074, hsa-miR-98-5p
